Organism: Homo sapiens
Source: Harmonizome dataset DISEASES Text-mining Gene-Disease Association Evidence Scores
Set type: disease
Association: gene-disease associations from automated text-mining of biomedical literature
Measurement: association by text-mining

Genes (33):
FUT8, BCL10, CLDN5, ADRA1D, CHGA, SPINK1, AFP, CEL, CDX2, SYP, PLA2G6, ISL1, CLDN4, F2RL1, PAX8, GPC3, STK11, TP53, CLDN7, KRT18, GAST, KRAS, PDYN, PLA2G1B, CTNNB1,
CDH1, HRAS, SMAD4, MSH6, MUC5B, REG1A, CCK, GCG

Gene set: pancreatic acinar cell adenocarcinoma
A pancreas adenocarcinoma that has_material_basis_in cells with morphological resemblance to acinar cells and is associated with increased serum lipase. (Human Disease Ontology, DOID_5742)
